Organism: Rattus norvegicus
Source: Gene Ontology annotations
Aspect: cellular component
Evidence codes: IEA electronic annotation; ISO sequence orthology

Genes annotated directly (1):
- Snd1 (staphylococcal nuclease and tudor domain containing 1): part of, IEA

Genes annotated directly: part of, ISO (4):
Mir122, Mir144, Mir16-2, Mir451a

Further genes annotated to more specific terms (300):
AABR07042302.1 Ago1 Ago2 Ago3 Ago4 Carmn Dcp2 Ddx6 Dhx9 Dicer1 Eif4e ENSRNOG00000067595 ENSRNOG00000067969 H19 Limd1 LOC106182250 LOC120099372 Mir1 Mir100 Mir101-2 Mir101a Mir103a1 Mir103a2 Mir105 Mir106a
Mir106b Mir107 Mir10a Mir10b Mir124-1 Mir124-2 Mir124-3 Mir1249 Mir1251 Mir125a Mir125b1 Mir125b2 Mir126a Mir126b Mir127 Mir128-1 Mir128-2 Mir129-1 Mir129-2 Mir1306 Mir130a Mir130b Mir132 Mir133a-2 Mir133a1
Mir133b Mir134 Mir135a2 Mir135b Mir136 Mir137 Mir138-1 Mir138-2 Mir139 Mir140 Mir141 Mir142 Mir143 Mir145 Mir146a Mir146b Mir147 Mir148a Mir148b Mir149 Mir150 Mir152 Mir153 Mir154 Mir155
Mir155hg Mir15a Mir15b Mir17 Mir181a-1 Mir181a2 Mir181b1 Mir181b2 Mir181c Mir181d Mir183 Mir184 Mir185 Mir186 Mir187 Mir18a Mir190a Mir190a-2 Mir190b Mir191 Mir1912 Mir192 Mir194-1 Mir194-2 Mir195
Mir196a1 Mir196a2 Mir196b Mir196b-2 Mir199a2 Mir19a Mir19b1 Mir19b2 Mir1a-1 Mir1b Mir200a Mir200b Mir200c Mir202 Mir203 Mir203-1 Mir204 Mir205 Mir206 Mir20a Mir20b Mir21 Mir210 Mir211 Mir212
Mir214 Mir215 Mir216a Mir216b Mir217 Mir218-1 Mir218-2 Mir219-2 Mir219a1 Mir22 Mir221 Mir222 Mir223 Mir224 Mir23a Mir23b Mir24-1 Mir24-2 Mir25 Mir26a-2 Mir26a1 Mir26b Mir27a Mir27b Mir28
Mir296 Mir298 Mir299a Mir299b Mir29a Mir29b-3 Mir29b1 Mir29b2 Mir29c Mir29c-2 Mir300 Mir30a Mir30b Mir30c1 Mir30c2 Mir30d Mir30e Mir31 Mir3120 Mir32 Mir320a Mir322 Mir322-2 Mir323 Mir324
Mir326 Mir328 Mir33 Mir330 Mir331 Mir335 Mir337 Mir338 Mir339 Mir342 Mir345 Mir346 Mir34c Mir350 Mir350-2 Mir3548 Mir3555 Mir3582 Mir3597-1 Mir3597-2 Mir3597-3 Mir361 Mir365-1 Mir365b Mir369
Mir370 Mir375 Mir377 Mir382 Mir383 Mir409 Mir410 Mir423 Mir425 Mir429 Mir431 Mir433 Mir434 Mir434-2 Mir448 Mir450a1 Mir450b-1 Mir450b-2 Mir455 Mir471 Mir484 Mir486 Mir487b Mir488 Mir489
Mir490 Mir494 Mir496 Mir497 Mir499a Mir500 Mir501 Mir503 Mir503-2 Mir504 Mir505 Mir532 Mir539 Mir540 Mir541 Mir542 Mir542-2 Mir542-3 Mir544 Mir551b Mir582 Mir592 Mir598 Mir615 Mir628
Mir632 Mir652 Mir653 Mir665 Mir671 Mir673 Mir674 Mir675 Mir676 Mir7-1 Mir7-2 Mir708 Mir711 Mir761 Mir764 Mir770 Mir7b Mir873 Mir874 Mir876 Mir877 Mir879 Mir9-1 Mir9-2 Mir9-2hg
Mir9-3 Mir92a1 Mir92a2 Mir93 Mir96 Mir98 Mir99a Mir99b Mirlet7a-2 Mirlet7a1 Mirlet7b Mirlet7c-1 Mirlet7c-2 Mirlet7d Mirlet7e Mirlet7f-1 Mirlet7f-1os Mirlet7f2 Mirlet7g Mirlet7i Prkra Ran Tarbp2 Tnrc6a Xpo5

GO term: RNAi effector complex
Any protein complex that mediates the effects of small interfering RNAs on gene expression. Most known examples contain one or more members of the Argonaute family of proteins.
Identifier: GO:0031332
Parent terms: is a ribonucleoprotein complex
Child terms with annotated genes: RISC complex (304)
